Relations of Homo sapiens CHCT1 in curated interaction databases, through Pathway Commons

CHCT1 interacts with DUSP12 (BioGRID) [PMID 27432908].